# absent head

Organism: Xenopus laevis
Source: Xenbase phenotype annotations

Absence of head.

Genes whose perturbation gives this phenotype (23):
- cdh3.L (cadherin 3 L homeolog): mRNA injection PMID:22328523
- cdh3.S (cadherin 3 S homeolog): mRNA injection PMID:22328523
- cdx1.L (caudal type homeobox 1 L homeolog): morpholino injection PMID:38522664
- cdx1.S (caudal type homeobox 1 S homeolog): morpholino injection PMID:38522664
- ctnnb1.L (catenin beta 1 L homeolog): mRNA injection PMID:17507400
- ctnnb1.S (catenin beta 1 S homeolog): mRNA injection PMID:17507400
- dkk1.L (dickkopf WNT signaling pathway inhibitor 1 L homeolog): mRNA injection PMID:17507400
- dkk1.S (dickkopf WNT signaling pathway inhibitor 1 S homeolog): mRNA injection PMID:17507400
- gpr4l.2.S (G protein-coupled receptor 4 like gene 2 S homeolog): mRNA injection PMID:26244992; morpholino injection PMID:26244992
- gpr4l.L (G protein-coupled receptor 4 like gene 1 L homeolog): mRNA injection PMID:26244992; morpholino injection PMID:26244992
- gsc.L (goosecoid homeobox L homeolog): mRNA injection PMID:25005894; morpholino injection PMID:38522664
- gsc.S (goosecoid homeobox S homeolog): morpholino injection PMID:38522664
- ldb1.L (LIM domain binding 1 L homeolog): mRNA injection PMID:25005894
- lhx1.L (LIM homeobox 1 L homeolog): mRNA injection PMID:25005894
- lif.L (LIF, interleukin 6 family cytokine L homeolog): mRNA injection PMID:30578761
- lif.S (LIF, interleukin 6 family cytokine S homeolog): mRNA injection PMID:30578761
- otx2.L (orthodenticle homeobox 2 L homeolog): mRNA injection PMID:25005894
- pias4.L (protein inhibitor of activated STAT 4 L homeolog): mRNA injection PMID:15496439
- pias4.S (protein inhibitor of activated STAT 4 S homeolog): mRNA injection PMID:15496439
- pnhd.L (pinhead L homeolog): mRNA injection PMID:32859582
- smad1.L (SMAD family member 1 L homeolog): morpholino injection PMID:26548531
- smad1.S (SMAD family member 1 S homeolog): morpholino injection PMID:26548531
- ssbp3.L (single stranded DNA binding protein 3 L homeolog): mRNA injection PMID:25005894

Identifier: XPO:0103286
Synonyms: missing head
